GO term: nucleolar large rRNA transcription by RNA polymerase I
Species: Saccharomyces cerevisiae S288C
Database: Gene Ontology annotations
Description: The synthesis of the large ribosomal RNA (rRNA) transcript which encodes several rRNAs, e.g. in mammals 28S, 18S and 5.8S, from a nuclear DNA template transcribed by RNA polymerase I.
Identifier: GO:0042790
Synonyms: transcription of nuclear large rRNA transcript from RNA polymerase I promoter; transcription of nuclear rRNA large Pol I transcript; transcription of nucleolar large rRNA by RNA polymerase I
Parent terms: is a transcription by RNA polymerase I; is a rRNA transcription
Aspect: biological process
Evidence codes: IBA biological aspect of ancestor; IDA direct assay; IEA electronic annotation; IGI genetic interaction; IMP mutant phenotype

Genes annotated directly (36):
- CKA1 (casein kinase 2 catalytic subunit CKA1): involved in, IDA PMID:27818142; IEA
- CKA2 (casein kinase 2 catalytic subunit CKA2): involved in, IDA PMID:27818142; IEA
- CKB1 (casein kinase 2 regulatory subunit CKB1): involved in, IDA PMID:27818142; IEA
- CKB2 (casein kinase 2 regulatory subunit CKB2): involved in, IDA PMID:27818142; IEA
- HHF1 (histone H4): involved in, IDA PMID:11500378
- HHF2 (histone H4): involved in, IDA PMID:11500378
- HHT1 (histone H3): involved in, IDA PMID:11500378
- HHT2 (histone H3): involved in, IDA PMID:11500378
- IFH1 (Ifh1p): involved in, IDA PMID:27818142
- MOT1 (DNA-binding ATPase): involved in, IDA PMID:17296733; IMP PMID:17296733
- RPA12 (DNA-directed RNA polymerase I core subunit RPA12): involved in, IDA PMID:15520468; IGI with RDN37-1 PMID:1871118; IGI with RPA14 PMID:9121426; IGI with RPA34 PMID:9121426; 2 more
- RPA135 (DNA-directed RNA polymerase I core subunit RPA135): involved in, IDA PMID:15520468; IGI with RDN37-1 PMID:2023944; IEA
- RPA14 (DNA-directed RNA polymerase I subunit RPA14): involved in, IDA PMID:15520468; IMP PMID:7768955; IGI with RPA34 PMID:9121426; IGI with RPA12 PMID:9121426; 2 more
- RPA190 (DNA-directed RNA polymerase I core subunit RPA190): involved in, IDA PMID:15520468; IGI with RDN37-1 PMID:2023944; IMP PMID:3054507; IBA; 1 more
- RPA34 (DNA-directed RNA polymerase I subunit RPA34): involved in, IDA PMID:15520468; IGI with RPA14 PMID:9121426; IGI with RPA12 PMID:9121426; IGI with RPA49 PMID:9121426; 1 more
- RPA43 (DNA-directed RNA polymerase I subunit RPA43): involved in, IDA PMID:15520468; IGI with RDN37-1 PMID:7592632; IEA
- RPA49 (DNA-directed RNA polymerase I subunit RPA49): involved in, IMP PMID:12374750; IDA PMID:15520468; IGI with RPA14 PMID:9121426; IGI with RPA34 PMID:9121426; 2 more
- RPB10 (DNA-directed RNA polymerase core subunit RPB10): involved in, IDA PMID:15520468; IEA
- RPB5 (DNA-directed RNA polymerase core subunit RPB5): involved in, IDA PMID:15520468; IEA
- RPB8 (DNA-directed RNA polymerase core subunit RPB8): involved in, IDA PMID:15520468
- RPC10 (DNA-directed RNA polymerase core subunit RPC10): involved in, IDA PMID:15520468
- RPC19 (DNA-directed RNA polymerase core subunit RPC19): involved in, IDA PMID:15520468
- RPC40 (DNA-directed RNA polymerase core subunit RPC40): involved in, IDA PMID:15520468; IEA
- RPO26 (DNA-directed RNA polymerase core subunit RPO26): involved in, IDA PMID:15520468; IEA
- RRN10 (Rrn10p): involved in, IDA PMID:11500378; IDA PMID:8846924; IMP PMID:8846924; IEA; 1 more
- RRN11 (Rrn11p): involved in, IDA PMID:25132180; IGI with RRN6 PMID:8702872; IMP PMID:8702872; IDA PMID:8887672; 1 more
- RRN5 (Rrn5p): involved in, IDA PMID:11500378; IDA PMID:8846924; IMP PMID:8846924; IEA
- RRN6 (Rrn6p): involved in, IDA PMID:25132180; IDA PMID:7958901; IMP PMID:7958901; IBA
- RRN7 (Rrn7p): involved in, IDA PMID:25132180; IDA PMID:7958901; IMP PMID:7958901; IBA
- RRN9 (Rrn9p): involved in, IDA PMID:11500378; IDA PMID:8846924; IMP PMID:8846924
- RRP7 (Rrp7p): involved in, IDA PMID:27818142
- SPT15 (TATA-binding protein): involved in, IMP PMID:1586947
- TOR1 (phosphatidylinositol kinase-related protein kinase TOR1): involved in, IMP PMID:16900101
- TRI1 (Tri1p): involved in, IBA
- UAF30 (Uaf30p): involved in, IDA PMID:11500378; IMP PMID:11500378; IMP PMID:18765638; IBA
- UTP22 (rRNA-processing protein UTP22): involved in, IDA PMID:27818142

Complexes and other annotated entities (6):
- CURI complex variant 1: involved in, IDA PMID:27818142
- DNA-directed RNA Polymerase I complex: involved in, IDA PMID:15520468
- RNA polymerase I core factor complex: involved in, IDA PMID:25132180
- RNA polymerase I upstream activating factor complex: involved in, IDA PMID:11500378
- CURI complex variant 2: involved in, IDA PMID:27818142
- CURI complex variant 3: involved in, IDA PMID:27818142
